GO term: positive regulation of nitric oxide-cGMP mediated signal transduction
Species: Macaca mulatta
Database: Gene Ontology annotations
Description: Any process that increases the rate, frequency or extent of nitric oxide-cGMP mediated signal transduction.
Identifier: GO:0141150
Parent terms: is a regulation of nitric oxide-cGMP mediated signal transduction; is a positive regulation of intracellular signal transduction
Regulates: positively regulates nitric oxide-cGMP-mediated signaling
Aspect: biological process
Evidence codes: IEA electronic annotation

Genes annotated directly (2):
- DDAH1 (dimethylarginine dimethylaminohydrolase 1): involved in, IEA
- SCARB1 (scavenger receptor class B member 1): involved in, IEA
